# MGAT2-CDG ORPHA:79329

Organism: Homo sapiens
Source: Enrichr library Orphanet Augmented 2021
Set type: genes associated with a disease
Resource: http://www.orphadata.org/

Genes (101):
ACTL6A, ACTR3, AGA, ALG2, ALG5, ALKBH1, ARF6, ARPC3, C1GALT1C1, C5orf15, CAPZA1, CBFB, CDC123, CDCA4, CLIC1, CLP1, CMTM6, COMMD8, COPB1, COQ2, CYB561D2, DDOST, DDX28, DNAAF2, DOLK,
DPM1, EDEM2, FADD, FTSJ1, GDI2, GON7, GPN1, HNRNPF, HPS6, IKBIP, INTS14, INTS5, JAGN1, KARS1, KCTD5, KTI12, LMAN2, LRR1, LRRC59, M6PR, MAGT1, MAIP1, MANF, MCMBP, METTL23,
MGAT2, MMADHC, MYDGF, NAT1, NIP7, NIPA2, NOP10, NXT1, ORMDL2, OSTC, PDIA3, PDIA6, PFN1, PGM2, PI4K2B, PRDX4, PSMA1, PSMA5, PSMB3, RAB5IF, RECQL, RP2, RPN1, RPN2, SDF2L1,
SEC23B, SEC61A1, SEC61B, SELENOF, SF3B6, SLC30A5, SLC35B3, SLC61A1, SLC71A2, SMG8, SMIM15, SNRPB, SRP54, SURF4, TFB2M, TGDS, TMED2, TMED9, TMX1, TOR1B, TRAM1, TRIAP1, TXNDC12, TXNDC9, ZBTB2,
ZMPSTE24
